Synovial Sarcoma, Biphasic
Homo sapiens, Harmonizome dataset DisGeNET Gene-Disease Associations

Link: https://www.disgenet.org/browser/0/1/0/C0334507
Set type: disease
Association: gene-disease associations curated from genetic association studies
Measurement: genetic association by data aggregation from genome-wide association and other genetic association studies

Genes (13):
PAX8 SMARCB1 SSX2B SSX1 PAEP SS18 SYT1 CD38 CLDN4 ELF3 MUC4 BCL2 SSX2
